# positive thymic T cell selection

Organism: Bos taurus
Source: Gene Ontology annotations
Aspect: biological process
Evidence codes: IBA biological aspect of ancestor; IEA electronic annotation

The process of sparing immature T cells in the thymus which react with self-MHC protein complexes with low affinity levels from apoptotic death.

Genes annotated directly (5):
- CD3D (CD3 delta subunit of T-cell receptor complex): involved in, IBA
- CD3E (CD3 epsilon subunit of T-cell receptor complex): involved in, IBA
- CD3G (CD3 gamma subunit of T-cell receptor complex): involved in, IBA
- SHH (sonic hedgehog signaling molecule): involved in, IEA
- ZAP70 (zeta chain of T cell receptor associated protein kinase 70): involved in, IEA

Identifier: GO:0045059
Synonyms: positive thymic T lymphocyte selection; positive thymic T-cell selection; positive thymic T-lymphocyte selection
Parent terms: is a positive T cell selection; is a thymic T cell selection
